Disease: benign hypertensive renal disease
Species: Danio rerio
Database: Alliance of Genome Resources disease annotations
Identifier: DOID:11520
Synonyms: hypertensive renal disease, benign, without mention of renal failure
Parent terms: is a renal hypertension
Evidence codes: IEA electronic annotation

Associated genes (1):
- map3k7 (mitogen-activated protein kinase kinase kinase 7): marker via orthology, IEA based on MAP3K7 (Hsa)
